Relations of Homo sapiens ZNF234 in curated interaction databases, through Pathway Commons

ZNF234 interacts with CDC42 (IntAct/BioGRID) [PMID 18230642, 18624398]; CLIC6 (IntAct) [PMID 35914814]; CUL3 (BioGRID) [PMID 35563538]; ELAVL1 (BioGRID) [PMID 19322201]; NDEL1 (IntAct) [PMID 31413325]; PAN2 (BioGRID) [PMID 23398456]; SRPK2 (BioGRID) [PMID 26167880].